protein export from nucleus
Candidozyma auris, Gene Ontology annotations

The directed movement of a protein from the nucleus into the cytoplasm.

Identifier: GO:0006611
Synonyms: protein export from cell nucleus; protein export out of nucleus; protein transport from nucleus to cytoplasm; protein-nucleus export
Parent terms: is a intracellular protein transport; is a nuclear export
Aspect: biological process
Evidence codes: IEA electronic annotation

Genes annotated directly (2):
- CJI97_001931: acts upstream of or within, IEA
- CJI97_002496: acts upstream of or within, IEA
